Organism: Homo sapiens
Source: Rat Genome Database disease ontology annotations
Evidence codes: IAGP association of genotype and phenotype

Genes annotated directly (1):
- GUCY2C (guanylate cyclase 2C): IAGP from ClinVar; IAGP from OMIM; IAGP from ClinVar PMID:24033266; 2 more

Disease: congenital diarrhea 6
A congenital diarrhea characterized by mild, early-onset chronic diarrhea that has material basis in heterozygous mutation in the GUCY2C gene on chromosome 12p12.
Identifier: DOID:0060780
Synonyms: chronic diarrhea due to guanylate cyclase 2C overactivity; chronic diarrhoea due to guanylate cyclase 2C overactivity; congenital diarrhoea 6; DIAR6; diarrhea 6
Parent terms: is a autosomal dominant disease; is a congenital diarrhea
